GO0007183 smad protein complex assembly
Rattus norvegicus, miEAA, miRWalk GO mature

microRNAs (3):
rno-miR-146a-5p, rno-miR-23b-3p, rno-miR-29a-3p
